Phenotype: increased susceptilbility to retina ischemic injury
Species: Mus musculus
Database: Mouse Genome Informatics, Mammalian Phenotype annotations of single-gene genotypes
Description: more severe response, such as increased incidence and/or size of necrotic tissue, to lack of adequate blood flow resulting from trauma or disease, to support the normal functioning of the retina compared to controls
Identifier: MP:0012049
Synonyms: increased susceptilbility to retinal ischaemic injury; increased susceptilbility to retinal ischemic injury
Parent terms: is a increased susceptibility to injury; is a abnormal response to retina ischemic injury

Genes whose perturbation gives this phenotype (2):
- Cfh (complement component factor h): Cfh<tm1.1Song>/Cfh<tm1.1Song> PMID:28057640
- Cd82 (CD82 antigen): Cd82<tm1Kjbr>/Cd82<tm1Kjbr> PMID:35754722
